Organism: Homo sapiens
Source: Harmonizome dataset Guide to Pharmacology Chemical Ligands of Receptors
Set type: ligand (chemical)
Association: receptor-ligand (chemical) associations by expert curation
Measurement: association by literature curation

Genes (8):
- GABRA1 (gamma-aminobutyric acid type A receptor subunit alpha1)
- GABRA2 (gamma-aminobutyric acid type A receptor subunit alpha2)
- GABRA3 (gamma-aminobutyric acid type A receptor subunit alpha3)
- GABRA4 (gamma-aminobutyric acid type A receptor subunit alpha4)
- GABRA5 (gamma-aminobutyric acid type A receptor subunit alpha5)
- GABRA6 (gamma-aminobutyric acid type A receptor subunit alpha6)
- KCNN1 (potassium calcium-activated channel subfamily N member 1)
- KCNN2 (potassium calcium-activated channel subfamily N member 2)

Gene list: bicuculline
Bicuculline is a light-sensitive competitive antagonist of GABAA receptors. It was originally identified in 1932 in plant alkaloid extracts and has been isolated from Dicentra cucullaria, Adlumia fungosa, Fumariaceae, and several Corydalis species. (Chemical Entities of Biological Interest Ontology, CHEBI_3092)
Link: http://www.guidetopharmacology.org/GRAC/LigandDisplayForward?ligandId=2312
